Set: hsa-miR-3074-5p
Species: Homo sapiens
Database: Harmonizome dataset TargetScan Predicted Conserved microRNA Targets
Link: http://www.targetscan.org/cgi-bin/targetscan/vert_70/targetscan.cgi?mirg=hsa-miR-3074-5p
Set type: microRNA
Association: target gene-microRNA associations predicted using conserved miRNA seed sequences
Measurement: association by computational motif search

Genes (459):
PHACTR3, ZBED10P, MPZ, MFSD1, RNF144B, JPH4, FBXO3, EHMT1, CIT, GNG2, PABPC1L2B, UPK3A, EYA3, RBAK, EDN3, PDIK1L, LINC02906, GABBR2, FBXO22, MAGI1, CYYR1, BMP8B, SP100, BMP7, KLF12,
GAP43, HAP1, REEP5, FCGR3A, ZXDC, YIPF1, UPF1, TRAK1, USP27X, ATP6V1A, VAPB, LURAP1, WAPL, SCN2A, PTPN4, ASCC2, KCTD20, MAP2, CD84, MFSD6, LINC02870, UBL4B, SEPTIN6, COL15A1, FAM120A,
TNFSF10, TMEM245, LINC02898, MEIS1, ADGRE2, TRIT1, SLC35H1, IVNS1ABP, PARP6, PRR15L, CFAP44, G3BP1, ZDHHC5, SENP3, FRMD4A, BNC2, ARCN1, ANKRD52, NECAB1, CD300LG, AFAP1L1, KAT6A, IPO8, TEAD4, VSIG10,
NOS1AP, ATP9A, HOXB9, ATRN, BAZ1B, TNP2, POU3F1, B4GALNT1, C6orf89, SLC38A4, XYLB, PARP11, PDE4D, DENND1A, TMEM26, PAK6-AS1, HACD3, ZBTB20, DLST, TMEM35B, CUEDC1, EN2, SLC4A4, SYT15, PGS1,
ABCF1, NDFIP1, SMO, VGLL4, MEF2A, FOXO1, SIPA1L2, CTNNBIP1, WDR82, ZFAND5, CLMN, PTBP2, PHF23, USP24, DHRS3, UQCC1, KIF3C, PTGFRN, CDC42EP4, PBX1, CYB5D1, MASP1, UBN2, CAP1, HABP2,
RFX7, DLGAP2, BTG4, MMAB, IPO5, WDR72, PRKAB2, SLMAP, SDK1, PRDM1, MED1, FKBP7, CTDSPL2, TET3, ERBB4, SPTSSB, PKHD1, SPTB, ERC1, SMIM12, PLEKHA6, EBP, EEIG2, VANGL2, CDK4,
CNR1, HHIPL1, TGFBR2, PHC3, DKK2, HOXA11, ERP44, NSD2, TLNRD1, SYT7, FAM167A, COXFA4, SRSF3, RASGRF1, AIDA, LRRC7, KIF1B, TMEM150A, NFYA, KIF26A, COMMD8, LDAH, NXPH3, ARHGEF12, SLC23A1,
FGF11, CUL3, TNR, TELO2, DOK2, GRIA4, IPMK, LRRTM4, CD1D, SCN3B, NSG2, TNFSF13B, SYT12, CBFA2T2, RREB1, SPTSSA, PHLPP2, CAPRIN1, CYB5R4, FUS, TOB2, RNF103-CHMP3, L1CAM, NFIA, CHMP3,
CBX6, C1QTNF2, SMURF1, HOOK3, TIGD6, FHIP2A, SMARCA5, UBE2W, SULF1, SNX20, BTC, EGR3, NLN, PLOD2, PKIG, NOCT, NMT1, SLC2A10, HNRNPA2B1, AMN1, PDLIM2, CHST11, FGF12, MCFD2, ZNF704,
TRERF1, PRKACA, WHRN, ABCG4, DMWD, ZZEF1, MREG, ZNF397, NODAL, TMEM95, RBBP4, SAXO6, CEBPG, SH3BGRL2, GDNF, MLEC, DUSP16, HNRNPA3, PDCD7, RBMX2, EPB41L1, FEN1, HTR2C, TDRKH, NNAT,
SRGAP1, CRELD1, WIPF2, SMG1, RHOV, CXCR5, TGFB2, LIN28A, DCBLD2, EML1, ATP11A, CUX1, PDSS2, SLC30A8, SRGAP3, ARHGAP36, FYCO1, STX1B, JAKMIP3, HSF5, ANKRD44, DIXDC1, TSHZ2, ELFN2, TMEM178B,
KSR2, ACSL6, CHRM1, SLC9A6, PCGF2, TRIB2, UBE2G2, HDLBP, ZNF281, TCF20, TRIM13, A1CF, VEZF1, USP46, C22orf46P, VAPA, GATA6, IGF2BP1, MAN2A2, COL8A2, RLIM, ADCY9, QKI, RPP14, LMTK3,
RAPGEF5, HECW2, HDX, SPRY3, EFNB3, FRMPD4, VGLL3, BICD2, FBXL20, PRKX, SCAI, THTPA, TRPV1, LASP1, SSH2, ENAH, GALNT6, FAM131B, CACNB2, REEP3, L3MBTL4, BCL2L15, KALRN, ELAVL2, PRDM15,
SLC12A2, BLTP3A, CARM1, TMEM132D, SLC4A9, PRR3, TRIM62, ZNF48, FREM2, CAAP1, CD93, ERLIN1, TRIM44, ZNF516, ZNF609, TNRC6B, FIGN, POLR2F, QSER1, ITGA10, FAM81A, FAXC, ZNF217, MYRF, TFE3,
SLC14A1, CNTNAP2, STAC2, LRATD2, PHIP, KCNJ13, BCL2L1, FBXO21, USP33, LONRF2, PLCXD3, ZNF605, KLHL18, PPP1R9A, N4BP2, DGCR2, ALG9, DLC1, RASSF6, SYNPO2, POLR3G, ATXN1L, SBNO2, CTBP2, TXLNB,
ETV6, BBC3, NDRG4, ZNF618, JOSD1, MR1, RBM14, MIER2, RAI14, TMX1, SMCHD1, APAF1, SV2A, BAZ2A, DNAJC27, SV2B, ARHGAP29, DDHD1, AMER1, UBTF, TNRC6A, ZBTB41, SUV39H1, USP45, POMT2,
SLAIN2, SAMD12, UBFD1, KLF9, CNOT6L, CCDC117, EPHA8, PLEKHM3, PHF21A, PPP2R2C, TYW3, MID1, ATG7, RBFOX2, PURB, PRRC2B, EPG5, CCDC50, SH3PXD2A, MEF2D, SIPA1L3, TENM1, PTGIS, KCNH1, BCL2,
CSNK1G1, STS, PARD3B, NFASC, TLCD5, ARHGAP5, TBC1D15, IPCEF1, ABHD2, LDLRAD4, PDP2, PAQR4, VANGL1, TTBK1, PAPPA, PLXNA4, MTR, PLXNA2, RPS6KA6, TANC2, USP12, SLC7A14, ZKSCAN2, ADAM19, KLHL24,
NOTCH2NLA, DENND11, TNRC6C, PIP4K2B, NTN1, SLC6A17, LARP1, PTPRT, CYB5B
